# mushroom body medial lobe

Organism: Drosophila melanogaster
Source: Alliance of Genome Resources curated wild-type expression

A bundle of Kenyon cell projections that arises from the anterior end of the pedunculus and projects medially. It consists of three components: the beta lobe, beta' lobe and gamma lobe.

Genes expressed here (4):
- DAT (Dopamine transporter): (adult stage, in situ reporter) PMID:24239353
- Ddc (Dopa decarboxylase): (adult stage, in situ reporter) PMID:24239353
- prt (portabella): (third instar larval stage, immunohistochemistry) PMID:22017990
- VGlut (Vesicular glutamate transporter): (wandering third instar larval stage, immunohistochemistry) PMID:18302156

Further genes annotated to more specific terms (51):
- gish (gilgamesh)
- lncRNA:let7C (let-7 Complex)
- Slob (Slowpoke binding protein)
- rut (rutabaga)
- dpr10 (defective proboscis extension response 10)
- Pka-C1 (Protein kinase, cAMP-dependent, catalytic subunit 1)
- Tdc2 (Tyrosine decarboxylase 2)
- ChAT (Choline acetyltransferase)
- trio (trio)
- Nmdar1 (NMDA receptor 1)
- scrib (scribble)
- Oamb (Octopamine receptor in mushroom bodies)
- TER94 (Transitional endoplasmic reticulum 94)
- Gga (Golgi-localized, gamma-adaptin ear containing, ARF binding protein)
- nemy (no extended memory)
- dlg1 (discs large 1)
- for (foraging)
- Fas2 (Fasciclin 2)
- Pka-R2 (Protein kinase, cAMP-dependent, regulatory subunit type 2)
- scb (scab)
- lilli (lilliputian)
- drk (downstream of receptor kinase)
- Rdl (Resistant to dieldrin)
- CG17646 (uncharacterized protein)
- amn (amnesiac)
- mnb (minibrain)
- hec (hector)
- Drl-2 (Derailed 2)
- 14-3-3zeta (14-3-3zeta)
- Dop1R2 (Dopamine 1-like receptor 2)
- Tab2 (TAK1-associated binding protein 2)
- Nrg (Neuroglian)
- fru (fruitless)
- ple (pale)
- SerT (Serotonin transporter)
- DCP2 (Decapping protein 2)
- DAAM (Dishevelled Associated Activator of Morphogenesis)
- orb2 (orb2)
- EcR (Ecdysone receptor)
- Mef2 (Myocyte enhancer factor 2)
- Eaat2 (Excitatory amino acid transporter 2)
- sNPF (short neuropeptide F precursor)
- ey (eyeless)
- drl (derailed)
- Ent2 (Equilibrative nucleoside transporter 2)
- mir-let7 (let-7)
- neur (neuralized)
- Optix (optix)
- IP3K2 (Inositol 1,4,5-triphosphate kinase 2)
- rsh (radish)
- Delta (delta)

Identifier: FBbt:00005408
Synonyms: horizontal lobe of mushroom body; medial branch of mushroom body; medial lobe of mushroom body; ML
Parent terms: is a synaptic neuropil domain; is a mushroom body neuropil subdivision; part of lobe system of mushroom body
Child terms with annotated genes: medial lobe of adult mushroom body (53); medial lobe of larval mushroom body (6)
